Sumo2 (small ubiquitin-like modifier 2) (part 1 of 2)
Mus musculus, TFLink, small- and large-scale evidence

Targets (6563):
Lhx8, Prex1, Tulp4, Rcan1, Sntb2, Zmym5, Ptpn12, Ubp1, Sass6, Lpcat3, Wdr36, 4930558K02Rik, Ddx4, Rfc4, Zfp663, Abhd4, Bet1, Ldlr, Rnase10, Inf2, Magohb, Ccnd1, Washc4, Vamp4, Ndc80,
Tars1, Tex10, Lkaaear1, Plaat5, Rfx2, Adarb1, Ctnna1, Cbln1, Fbxo47, Slc22a23, Zfp882, Nemp1, Dnmt1, Cinp, Tpm1, Brf2, Ift57, Chmp6, Thap1, Epn1, Brip1, Rab6b, Gorab, Mrpl14, Iqcg,
Tsnax, Ing2, Nampt, Ppp2r3d, Kank2, Atxn3, Wipf1, Tle3, Gpaa1, Rasal2, Pias4, Creld2, Ddb2, Sphk1, Ifrd2, Rnf6, P2ry12, 4930408O17Rik, Ambra1, Rcc2, Tbx2, Mrpl27, Rps10, Grin1, Ctc1,
Dnlz, Gas2l1, Ltbr, Selenoh, Tnfrsf22, Efcab7, Tmed3, Vwf, Eya2, Nck1, Fam168b, Mycbpap, Zswim4, Pax6, Bmp6, Adgrl2, Mrpl15, Snx11, Tapbpl, Zfp182, Csk, Slc15a4, Sec61bl, Ppib, Klhl10,
4930519G04Rik, Agl, Gnpat, Cacnb3, Trim2, Cltc, Skic8, Cfap47, Crtc2, Rpgrip1, Kyat3, Ppp1r8, Trp53rkb, Zkscan8, Lims1, Ptbp3, Magi1, Rab12, Baz1a, Psmd13, Calb2, Rpusd1, Tlr4, Hoxa9, Ppm1a,
Zscan2, Siglece, Pnpla7, Lrrc40, Zc3h13, Tnfsf9, Glis3, H2ac21, Cdc14a, Fchsd2, Rreb1, Hk2, Esrra, Tnfsf13b, Plekhg4, Tmem208, Ccdc171, Plpp5, Ddx46, Ighmbp2, Slc7a1, Dixdc1, Abca9, Hormad1, Disp2,
Pik3r2, Cul5, Trmt44, Stag2, Ngdn, Atxn7l3, Pnkd, Erlin1, Crybb3, Synj2, Utp14b, AB124611, Sarnp, Pura, Adi1, Slamf8, Ccdc61, Upk1a, 2010109A12Rik, Epb41l4b, Irak2, Ndufaf8, Mrpl13, Iqgap2, Cnnm3,
Uqcc2, Klhl11, Lhx9, Syn3, Katnal2, Dstn, Gchfr, Xrcc5, H2ac25, Morc3, Memo1, Cd55, Slc39a14, Klf3, Cog6, Fgf3, Mapk9, Klc4, Nkd2, Nsa2, Pigl, Cpne2, Glt6d2, Aldh1a2, Rnaseh2b,
Rbm44, Plekhm2, Pbk, Cep120, Msrb3, Dcp1a, Ubl5, Rbx1, Dnaaf6, Hoxc9, Snrpb2, Hps1, Setd2, Adad1, Slc35e3, Cdkal1, Rabep1, Rb1cc1, Trabd2b, Eif3g, Pnpla1, Mcu, Rwdd1, Dync1i2, Disp3,
Zfp219, Parpbp, Slc37a1, Tbc1d16, Slc52a2, Slc26a11, Maff, Patl2, Sh3bp5l, Pkn3, Prorsd1, Rpl3, 1700018B08Rik, Ang, Bms1, Scand1, Dapk2, Tnni3, Ercc6l, Homer3, Cracdl, Itgb1bp2, Exoc2, Esyt2, Pls1,
Jade1, Ralgapa1, Rps26, Cenpx, Atp13a1, Lamb2, Cdkn1b, Rnasel, Aldh1l2, Rasl11a, Atp2b1, Mlf2, Cfap61, Msi2, Smim8, Rbis, Upp1, Kcna7, Cdk5rap3, Pom121, Dnase1l3, Spata13, Cnot4, Tnpo3, Gm16181,
Ctsd, Slc35b3, Scmh1, Smbd1, Kcnk15, Akt1s1, Daxx, Mrpl1, Oacyl, Hsph1, Proser1, Tsr3, Pik3c2b, Acadsb, Nubpl, Haspin, Tdrd7, Papola, Ccnd3, Ppp2r3a, Mtdh, Eif1b, Denr, Snrnp70, Btnl1,
Hsd17b8, Pip4p1, 6030452D12Rik, Mtnr1a, Fnip2, Mgat4f, Asgr2, Acox1, Mettl13, Frat2, Iqsec1, Tfpt, Dhx35, Sc5d, Nat10, Tbc1d19, Gpr176, Trappc14, Fxn, Ddx17, Trim39, Ggt7, Slc10a7, Rabep2, Leng8,
Hoxb5, Cept1, Cntn2, Hnrnpa3, Esrp1, Ube3a, Cacnb2, Sf3b1, Copg1, Kif24, Calcrl, Eef2k, Isl1, Hnrnph1, Pdgfc, Prkcb, Pknox1, Gm26938, Sco2, Kif14, Nr2f1, Ap3m1, Sae1, Ltv1, Tbc1d32,
Rrp9, H3c1, Sgtb, Coasy, Pcif1, Slc16a6, Sh2b3, Vamp5, Gadd45g, Arrb2, Pcdhga12, Bmp2k, Etv6, Cfap97, Uxs1, Nenf, Itm2b, Washc1, Kbtbd8, Setd6, Tasp1, Nbl1, Tut4, Ddx47, Chchd2,
Pikfyve, Pex3, H2ac6, Dlx2, Hdgfl2, Ube3b, Taf4b, Cchcr1, Tmem266, Tox4, Cttn, Dcdc2c, Ythdf3, Csta1, Tom1l1, Spred2, Trafd1, Fan1, Eid2, Itpk1, Snrnp48, Prdm10, Rcor1, Tinf2, Dido1,
Slc23a2, Uggt2, Tmem163, Dnai2, Srsf6, Hmgn3, Srrm3, Zfp609, Rbm48, Atxn1, Rab3gap2, Tifa, Sppl2b, Ptprs, Ankrd6, Mis18a, Spock1, Cstdc4, Cope, Josd2, Emc4, Tfec, Gpatch11, Tafa5, Spns1,
Ccser2, Rbm7, Lyrm7, Kbtbd7, Antxr2, Vps16, Il1rl2, Gxylt1, Rbck1, Lrrc51, Zmym3, Lmo2, Atp5mg, Lclat1, Phf6, Gabpa, Drosha, Pan3, Il12rb2, Zfp800, Atxn7l1, Ghdc, Wwp1, Stox2, Agpat1,
Sycp3, Spmip7, Tbc1d2b, Tent5a, Sccpdh, Unc119b, Pink1, Uba2, Ubxn2a, Prkce, Or2ag2, Notch1, Slc35c1, Ift56, Sox9, Pramel1, Tkt, Rnpc3, Alx1, Tns1, Edf1, Hs3st2, Slx9, Ikbip, Tet2,
Slc35g1, Nop56, Syt12, Nt5c, Lamtor1, Actr3, Pou4f1, Mtbp, Asnsd1, Gpr19, Eif2s2, Cc2d1a, Eif2b3, Bmi1, Raf1, Asic5, Gcc2, Ets2, Med8, Txndc15, Cdk2ap2, Ttc1, Samtor, Kcnd3, Rexo2,
Irgm2, Tox2, Trav17, Rbm19, Rela, Timm23, Rap2a, C1qbp, Prcc, Topaz1, Trex1, Spata3, Atp7a, Nkapd1, Rc3h2, Snai1, Cox6a1, Sgk1, Ptprm, Mfap1a, Mettl3, Hoxc6, Krt81, Fcgr2b, Hmgb3,
Nuak2, Cfap46, Lrp3, Hsd3b7, Tiparp, Dhx29, Galnt7, Brd4, Khk, Smim12, Ddx21, Ccdc57, Ezh2, Nat8f4, Cenpk, Ehd2, Crtac1, Kmt2e, Tiam1, Stx16, Manbal, Klhl8, Hdgf, Npas2, Arhgef16,
Cd2bp2, Aloxe3, Usf1, Ptpn6, Kat6a, Sptbn1, Fdxacb1, Krt87, Supt5, Idh1, Tpp2, Med1, Ebna1bp2, Coq4, Phf12, Ssb, Plekhb1, Polr2i, Jtb, Gla, Rab23, Gpr160, Tcf24, Pitx1, Cox5b,
Cspg4b, Stk38l, Nfe2l2, Msr1, Dpy19l3, Slc16a3, Eif4a3, Hk1, Pgap2, Or2ag16, Scn1b, Ctu2, Spata9, Ybx1, Poli, Oaf, Cracr2b, Ror2, Tbrg4, Uchl5, Ptgr3, Ercc1, Lypla1, Mrps27, Hnrnpl,
Ipcef1, Pacsin2, Churc1, Stt3b, Plcb2, Ift46, Mcm4, Vps33a, Nfkbid, Ramp1, Nsfl1c, Mafg, Rpl36a, Ggt5, Actl6a, Trim35, Rev1, Htr1a, Atp6v1d, Arhgef1, Gm14393, Kif15, Tob1, Nab1, Ppp1r14a,
Zfp708, Crhr1, Zscan5b, Atf3, Slc68a1, Nptx2, Morf4l1, Plekha4, Il4i1, Tsc1, Ksr2, Tmem140, Sycp1, Atp5f1d, Cdc50a, Tll2, Lrrfip2, Wbp11, Fezf1, Dstyk, Ccbe1, Nlrc4, Sec24c, BB014433, Sys1,
Med4, Map3k6, Arhgap39, Cryba2, Nfat5, Il20ra, Mepce, Gm20517, Gm21836, Dusp12, Klk1, Robo3, Atf7ip2, Sf1, D3Ertd751e, Exd1, Gm10521, Atp8a1, Ticrr, Kdm1a, Mapk8ip3, Prss50, Prpf4, H2ac15, Usp49,
Nrg4, Garin5a, Rps23, Eef1g, Cd40, Fbxw7, Trappc5, Sgpl1, Supt4a, Gbp4, Sufu, Zmym6, Nod2, Flcn, Ap2a1, Ttll13, Fgd5, Lpin3, Gtf2h2, Cgas, Frmd4a, Rheb, Igf1, Grpel2, Cthrc1,
Mrps31, Cert1, Dnajb12, Chordc1, Apobr, Nt5m, Tufm, Xpnpep3, Vmp1, Asah1, Plgrkt, Nek3, Ddx41, Pdpr, Zfp652, Mc1r, Avpi1, Hoxc12, Shcbp1, Pkib, Smurf1, Nos1ap, Celsr2, Rnpepl1, Snrpd3,
St8sia3, S100pbp, Nrg2, Rufy4, Rcbtb1, Actr8, Trmt10a, Timm10, Acad12, Tor2a, Pitrm1, Ncbp3, Ubald1, Pdk2, Ccdc136, Acp2, Mrpl3, Snrpa1, Ctbs, Rpl27a, Ccdc124, Arrdc4, Rps18, Slc35d1, Mapk14,
Rcn2, Txndc16, Cenpe, Alkbh7, Ehbp1, Stim1, Patz1, Setbp1, Grn, Usp53, Supt16, Rexo4, Necap1, Hoxd4, Mfap1b, Atp9a, Chd9, B3galnt1, Il1r2, Bcr, Git2, Tuba3a, Septin3, Fbxw11, Tmem201,
Hdac1, Cgnl1, Zbtb24, Ube2l3, Ccz1, Ccno, Pogz, Nfkbiz, Slc25a48, Inava, Camta1, Nopchap1, Kctd21, Mrps33, Ntm, Cep162, Fabp3, Hoxb4, Cdk7, Tent5d, Slc44a1, Mapkap1, Slc7a11, Eme1, Bcl2l1,
Mrps2, Cuta, Btbd1, 4933424G06Rik, Gm13090, Orc1, Nelfb, Herc6, Serpinb9, Harbi1, Zrsr2-ps1, Phf21b, Rfng, Dnajc2, Ppat, Rnf26, Rhou, Rin3, Dhx30, Ctdspl2, Maip1, Ppfia3, Smarce1, Sema4a, Sox21,
Hexim1, Ccdc97, R3hcc1l, Snd1, C5ar2, Tcl1, C1rl, R3hcc1, Cxcl15, Smad1, Klhdc2, Cxcl1, Tcf12, Zfp629, C1qtnf5, Gcnt1, Tipin, Cln3, Saysd1, Rnf215, Pef1, Colgalt1, Pxylp1, Matr3, Cby3,
Tspan6, Sdhd, Cul4a, Pnkp, Sapcd2, Prdx6, Slc7a2, Rpl4, Hoxa7, Ccdc6, Cdkn2d, Alkbh2, Ndufs7, Mcts1, Igf1r, Wif1, Rab37, Aacs, Kat7, Nktr, Pkig, Bbip1, Glmn, Dnajc6, Use1,
Spata31e2, Rpsa, Stk39, Zfp933, Vps36, Aagab, Snapc5, Gin1, Acadl, Shox2, Pms2, Mkrn2, Sugct, Pus1, Htra1, Tcea1, Hyal2, Sec61a2, Rbm4b, Eprs1, Skic3, Ubxn8, Fnbp1, Rpn2, Arhgap12,
Spc25, Abhd16a, Slc75a1, 4833439L19Rik, 2310022A10Rik, Aftph, Bmpr2, Nomo1, Slc9a8, Fam120b, Rhoc, Clcn3, Tmem64, Il1rap, Pts, Usp30, Vim, Pcnx2, Maml3, Nap1l5, Flt3l, Phc2, Mafk, Elmod2, Kxd1,
Akr1b1, Thap11, Ift70b, Tmem97, Tnfaip2, Nek9, E2f6, Ado, Man2c1, Ifrd1, Vps37b, Tmem62, Rptor, Grpel1, Galm, Sulf2, Ranbp2, Actn1, Ttll9, Zmynd19, Arhgef6, Sema4b, Oard1, Swsap1, Ubap2,
Frmd4b, Parvg, Ces1a, Cmtr2, Eid1, Cdc40, Dmtf1, Dnaaf1, Grwd1, Shisa5, Cul3, Rfx4, Tjp1, Siah1a, Zdhhc5, Mrrf, Uqcrc2, Fgf8, Zfp991, Zap70, Cmip, Msh4, Macir, Smad2, Nr1h3,
Mcm3, Fbp2, Met, H2bc9, Mfhas1, Plxna1, Rps4x, Rusf1, Surf1, Trnp1, Large2, Lats2, Wdr46, Ncapg2, Pou5f1, Capn10, Rhof, Zfp764, Alg9, Prodh, Hpgds, Mmp17, Rbsn, Atg16l2, Mdk,
Ccnh, Zfp768, Ahcyl2, Taf1c, Nudt1, Lrpprc, Ubr4, Ttc32, Nectin2, Tmcc1, Serpina3f, Tex261, Adss2, Als2, Dnajb1, Slc44a2, Bfsp1, Lix1, Scai, Rspry1, Dhx36, Cacna1d, Srcin1, Nlk, Isy1,
Fbxl18, Myl6, Msh5, Tll1, Col26a1, Zfp438, Phtf1, Myl12b, Zfp617, Vps26a, Piwil2, Mvd, Oscar, Atp5pb, Dpy19l4, Nus1, Meis2, Ero1a, Lemd1, Lrrc10b, Ube2b, Trdj2, B3gnt7, Naif1, Srrd,
Tsku, Ube2j2, Ap5b1, Opa3, Dmp1, Lgals8, Setmar, Ucp2, Styk1, Serpinb6a, Glrx5, Stk4, Nup85, Nfkb1, Tmed9, Kdf1, Gcsam, Nop53, Zcchc4, Slco3a1, Wee1, Rack1, Lin7c, Ferry3, Qrsl1,
Sh3kbp1, Klhdc8b, Sp7, Kcnh6, Spesp1, Cwc27, Hif1a, Smim29, Aim2, Fmnl3, Polr3b, Ptpn3, Tbc1d13, Tbc1d10a, Ube2c, Pcnx3, Aatk, Ccnc, Brd2, Entpd6, Blnk, Mapt, Phldb3, Uchl1, Atp5pf,
Cdkn2c, Cbfb, Rbm43, Socs3, Pon2, Isca1, Fmc1, Zfp668, Cfap210, Cyb5r4, Gm10964, Crebl2, Pcyt2, Rnf150, Nf2, Ttc5, Pfkp, Pdap1, Angel1, A630001G21Rik, Psmb5, Slx4ip, Dsn1, Rtn4, Diaph3,
Kng2, Riox2, Polr3a, 2010315B03Rik, Rfc3, H2bc18, Aknad1, Cyp2r1, Slc39a8, Pdlim1, Aspm, Ocrl, Apex2, Nhlrc3, Rhbdl3, Tafa2, Mpped1, Ilf2, Samhd1, Ddx39b, Lrriq3, Cpsf1, Glra1, Map3k7cl, Med17,
Trpm8, Nol9, Tbc1d10c, Hspa12a, Man1c1, Adam22, Sh3tc1, Relch, Zbtb35, Lrrc46, 9030624G23Rik, Zfp280c, Fiz1, Trim24, Pax5, Degs1, Brca2, Stub1, Ptbp2, Il17ra, Sh3gl1, Olfml3, Inpp5e, Entrep2, Lsr,
Elovl6, Rabl6, Csrp2, Tbpl1, Noxa1, Pcf11, Usp34, Ears2, Zbtb43, Hnrnpu, Tent4b, Rnf8, Ppp2r5a, Ttc13, Glud1, Rpl9, Actr1b, Sdhc, Lig3, Naa38, Tbc1d7, Katnb1, Spint2, Rtp4, C2cd4b,
Pafah2, Rnf43, Prkar2a, Lzic, Pigp, Mettl8, H2-T24, Sh3gl3, 2310061I04Rik, Dgkg, Brd9, Gata4, Blm, Cd80, Ccdc102a, Rims3, Cs, Gfod1, Ptgs2, Ddx18, Gcsh, Mex3d, Sema3b, Nfatc2, Prr23a2,
Pdgfra, Kpna1, Vasp, Grk4, Rassf7, Abi2, Coxfa4l3, Acaa1a, Ndufs1, Styx, Camp, Fbxo48, Spart, Wnt5a, Smarcb1, Chd2, Gm49486, Il6, Ccdc42, Ripk1, Hoxb6, Il23r, Pnp2, Rbbp4, Vmn1r4,
Vps72, Arhgef4, Gm5475, Naxe, Gbp8, Fem1b, Anapc2, Sclt1, Cops4, Kdm7a, Ttk, Pes1, D630036H23Rik, Phospho2, Frg2f1, Snai3, Tdrd1, Rnf13, Cdyl, Pex14, Ntsr2, Edn3, Wac, Thbs1, Mrm2,
Terf1, Abi3, Abcc10, Pdlim2, Zfp687, Mea1, A530084C06Rik, Tnni1, Mrps14, Cetn3, Pomgnt1, B4galnt1, Mphosph9, Itgb1bp1, Zfp622, Gramd4, Kif5c, Tmem40, Plk2, Cxcl10, Tm4sf1, Rnf115, Pgap3, Csnk1d, Pcm1,
Znhit6, Efemp2, Ccng2, Cutc, Plcb3, Dusp10, Osbpl1a, Arrdc3, Rbmxl1, Fam43a, Selenof, Gng5, Wars1, Sec24a, Tmtc3, Prkcsh, Hsdl2, Ppm1l, Pacc1, Polr1has, Kmt5b, Adamts8, Gins3, Pars2, Cdh24,
Lrrc58, Bax, Lypd4, Trp53, Krit1, Rhoh, Akap7, Slc11a1, Hilpda, Mysm1, Hscb, Zfp706, Prr23a1, Zfp280d, Gga1, Afmid, Ass1, Nmt2, Trim30d, Bbx, Zfp395, Ccnb2, Gm26920, Suds3, Mtnap1,
Lyzl4, Dhfr, Fbxo5, Ndufv1, Cxcl16, Fsip2, Nsl1, Bdnf, Cenph, Crtc1, Pald1, Ecpas, Meiosin, Abi1, Pus7l, Mterf3, St13, Tsn, Hnrnph2, Tssk3, Lamtor5, Cmc1, Yy2, Hivep1, Foxf2,
Tmem222, Lekr1, Tle1, Erc1, Slc43a2, Asph, Eid2b, Dnajb9, Macrod2, Rps27, 2410002F23Rik, Zdhhc2, Crocc, Dbp, Sap25, Tmem39a, Sec61a1, Cd300a, Snx5, Aldh3a2, Fibp, Hnrnpul1, Sdk1, Hspa13, Crybg2,
St6galnac6, Anapc16, Dhx34, Pea15a, Slc25a12, Trim36, Gm10961, Atad1, Atf7ip, Dll1, Ube2q2, Cyp51, Hmox1, Mrpl23, Rbak, Tbl3, Sfmbt1, Ints10, Itga1, Hnrnpf, Pabpc1, Ctdp1, Cblc, Rps6ka5, Yipf5,
Kdelr1, Srsf10, Mab21l4, Rnf130, Alcam, Sybu, Ndufaf6, Clic1, Smarcc1, Snrpa, Lhx6, Inpp1, Ccna2, Nckipsd, Gm9903, Hddc2, St3gal2, Qtrt2, Osr1, Arrdc1, Slc25a31, Peds1, Selenov, Cct7, Bag4,
Sipa1l1, E030030I06Rik, Rad54l2, Tpra1, Zscan22, Pdcd1lg2, Klf11, Zfhx3, Abcc4, Traf5, Gramd1a, Mast2, Wdr82, Vav2, B3gnt2, Pcdhga4, Slc7a9, Usp2, Hexd, Large1, Timm21, Rasgrp3, Sema6b, Sp1, Osbpl5,
Dennd4c, Cdk4, Ache, Acvr1, Nfkb2, Slc39a10, Aimp1, Gap43, Sir2l1, Fbxl16, Cops9, Ipo13, Def8, Eif3b, Bend6, Ttc14, Mettl25b, Txnl4b, Cpa2, Faah, Terf2, Fbxo22, Sack1f, Rbm38, Gtf3c6,
Snrpd1, Eri3, Sumo3, Sfswap, Foxi3, Il1rl1, Rad23b, Tnfrsf9, Sec14l2, Mmachc, Gbp2, Brd7, Arsk, Pcdhga11, Ablim3, St3gal5, Prep, Fbxo36, Ehmt2, Dpep2, Carinh, Zdhhc17, Tex16, Tex13b, Rps14,
Klf14, Ppm1g, Arcn1, Rbbp5, Fbxl2, Pde5a, Atg2a, Lef1, Clec12a, Acot2, Clptm1, Trim28, Rap1gds1, Hmgb1, Trip10, Bhlhe41, Lsm1, Samd9l, Spsb1, Olr1, Ppa2, Psmg3, Ap4m1, Rpe, Herc3,
Lrif1, Dab2ip, Akirin1, C1ql4, Nxf1, Pten, Arih1, Rrm2, Hapln2, Gne, Cd74, D430041D05Rik, Tmbim6, Zfp579, Vps51, Cntrl, Slc4a7, Vps37d, Zfp473, Kctd1, Otub2, Ak4, Ankrd2, Ppil4, Cep83,
Trib3, Senp1, Fosb, 9030612E09Rik, Pcsk7, Ccdc9, Hes6, Napsa, Sugp1, Lrrc24, Trim44, Sppl3, Prpf39, Zbtb18, Susd1, Calb1, Nuf2, Lpcat1, Cdk15, H4c1, Dock10, Dek, Nfkbil1, Api5, Gnl1,
Map10, Kcnj10, Fam90a1b, Rbm18, Rae1, Pbld1, Sh3bp5, Cip2a, Insl3, Lrrc2, Grk6, Cd82, Ythdf2, Hpf1, Polr2m, Maco1, Ndufs2, Gaa, Sp4, Ccdc126, Lactb2, Suz12, Fam53c, Dtx4, Tubgcp2,
Iscu, Akt1, P4ha1, Anxa2r2, Scnn1g, Dhx16, Sh3bgrl2, Arhgap33, Mt3, Dut, Dipk1b, Naip6, Hnrnpm, Ccdc88a, Wsb1, Rnf214, Cyb561d2, Lyrm1, Scn8a, Gadd45b, Kctd7, Dppa3, Zfp365, Gm11168, Eef1b2,
Fahd2a, Nmral1, Rhcg, Atp5f1e, Rnf166, Nif3l1, Dio3, Lrrc41, Nfrkb, Fos, Gmeb1, Sptbn4, Ptgs1, Rai14, Stx4a, Ggct, Gbp6, D2hgdh, Smg1, Snph, Zbp1, Duox2, Chtf18, Natd1, Afap1l2,
Ninj1, Tet3, Mis18bp1, Pafah1b1, Trav13-2, Slc31a2, Lpp, Aox4, Akap9, Mob3b, Gm10801, Ppm1f, Det1, Lin9, Ddx24, Zfp872, Cox18, Gm21981, Ubl7, Klhl17, G3bp1, Rps29, 9430015G10Rik, Hmg20b, 2810408A11Rik,
Bst2, Samd7, Gatd3a, Rps3a1, Otulinl, Mxi1, Creb3l2, Podxl2, Cdkn3, Tmem108, Scrib, Crat, Haus4, Kcnq3, Mfsd8, Cfap44, Lrrc42, Ism2, Scap, Adgra2, Ttc41, Vps13b, Ciart, Nkx2-9, Rbm17,
Cab39, Deptor, Ino80, Gpr137c, Zfp738, Dram2, Rpl12, Tasor2, Taf3, Fpgt, Stpg2, Xpnpep1, Fkbp6, Rdh10, Nmnat1, Neu1, Zfp263, Actb, Med16, Haus7, Egr2, Sh3bp4, Mtmr6, Zmiz2, Lyrm9,
Cox20, Slc35h1, Hif1an, Mob1a, Vps53, Camk2n1, Ccdc167, Ate1, Ark2c, Cwc25, Birc5, Spata33, Bsg, Asxl1, Katnbl1, Srfbp1, Trim26, Mfn1, Pip5k1c, Nrdc, Pithd1, Lair1, Cfap20, Vkorc1, Arx,
Mrs2, Yrdc, Ndc1, Olfm1, Bora, Scaf11, Usp32, Slc6a21, Npl, Coa5, Qdpr, Flywch1, Peak1, Srsf11, Mnd1, Pnpo, Stk38, Wrap53, Pramel12, Ccdc12, Phf20, Gm43720, Tubb6, Cnot10, Dop1a,
Rexo1, Ankrd12, Tlnrd1, Xiap, Chrm3, Ska3, Ndufa3, Dffa, Hoga1, Nek6, Glg1, Bloc1s3, Gpc2, Zbtb2, Ermp1, Zbtb25, Tctn1, Cds2, Ccnl2, Spag4, Adgrb1, Eef1a1, A630010A05Rik, Ppp2cb, Sumf2,
Ap5s1, Ugdh, Abca7, Bmpr1a, Snx15, Mmgt2, H2-DMb2, Nkx3-2, Thumpd3, Hdac5, Fam3c, Trrap, Elf4, Acap3, H2-Q6, Snx1, Wbp4, H2bc27, Hnrnpc, Azi2, Seh1l, Zfp560, Atp1b1, Rhd, Trp53inp2,
Cd300lg, Npm3, Cd302, Pomt1, Picalm, Hat1, Zfp74, Zmym4, Rasal3, Ubr5, Stk31, Fbxw4, Fam135a, Rrn3, Snx27, Lrr1, Simc1, Yif1a, Mapre1, Rsrc2, Fbxo6, Actg1, Gngt2, Tbc1d17, 6820408C15Rik,
Cep131, Zfp740, Gdpgp1, Rps5, Pik3r5, Thumpd1, Iftap, Trp53bp2, Pfn2, Unc13a, Kdm5d, Fblim1, Dnajc11, Senp8, Cct8, Phip, Tmem59, Eif2s3y, Ttc39c, Rad21, Calhm5, Stmn1, Ten1, Sra1, Cxcr4,
Trmt2a, Xk, Tap2, Gapvd1, Ptpru, Ncoa6, Dtd1, Pip4k2c, Mtrf1l, Recql5, Snap29, Gart, Rpl26, Hexa, Pmepa1, Coa8, Ston2, Nutm1, Luc7l3, Slc48a1, Atp5mf, Btf3l4, Mgst2, Samd5, Tusc3,
Washc2, Nol11, Slc25a46, Gm20390, Znrf3, Cactin, Fxr1, Ilf3, Klhl26, Tmem123, Otud5, Ltbp1, Rpl18a, Pik3cd, Zfand2a, Pdrg1, Stambpl1, Bcl10, Tchp, Golga5, Pgam5, Rps20, Chchd4, Hpca, Plekhb2,
Creg2, Slc15a3, Bpnt2, Hecw2, Cpped1, Gucd1, Zc3h14, Gsk3a, Tcam1, Matcap1, Med19, Nup62cl, Rpusd2, Gfm2, Gid4, Nucks1, Ap2b1, Ncbp2as2, Cry1, Timm17a, Plxnb1, Apoo, Flot1, Oasl2, Pus10,
Adat1, Cd164, Arrb1, Paip2b, Rpl28, Plcxd2, Mrpl24, Slc3a2, Spty2d1, Dhrs4, Fgf7, Phkg2, Gabpb2, Rtn4r, Whr1, Piezo1, Suox, Fam149b, Il33, Hhat, Gng7, Adgrl1, Trim27, Ankrd13c, Gm10549,
Timcc, Lcor, Galnt10, Foxn2, Supt7l, Irak4, Dhx40, Fgfr1, Socs6, Cops7b, Asf1b, Ash2l, Afdn, Polrmt, Ndufb5, Cnot1, Arhgdia, Adck5, Kti12, Med22, Manf, Evi5, Ddit3, Iqgap3, Rnft2,
Mink1, Tex11, Zfp532, Wdfy1, Cd83, Egr1, Cpsf3, Smg7, Copa, Rce1, C1qtnf1, Exo5, Ppp3cb, Ect2, Csf1, Slc25a23, Rpl22l1, Pelo, Mblac2, Mfsd1, Slc4a1ap, Agbl3, Uck1, Tapbp, Eif1ax,
Cyb5d1, Cracr2a, Rmc1, Snx33, Dagla, Zswim6, Tor3a, Sergef, Afg1l, Usp4, Eral1, Mat2a, Kcna3, Trpc3, Ncapg, Btaf1, Psmd5, Asb7, Cdca4, Rnls, Tdp1, Tars2, Rnf145, Edc3, Prorp,
Rps11, Eef1akmt3, Zbtb20, Eftud2, Alyref2, Vash1, Gfus, Prkdc, Tshz2, Rfc2, Pim3, Calm1, Snrnp200, Osr2, Coq2, Wsb2, Strn4, Lrp12, Top3b, Kdm5c, Git1, Ankrd33, Slc25a39, Gtf3c4, Zpbp,
Pigk, Tm2d1, Ropn1l, Hoxb7, Ap5z1, Vwa8, Bcdin3d, Hint1, Cfap410, Mrgbp, Wdr41, Rnf121, Mael, Uvrag, Airim, Ung, Ndufaf2, Mus81, Satb1, Pank1, Paip2, Hspa9, Bbs10, Dctn5, Psmd1,
Akr1b10, Per3, Tmem128, Elp5, Lonp2, Rpl37a, Saa3, Acad9, Lhfpl7, Marchf8, Snrpb, Tmem271rt, Wdr37, Hps3, Map2k2, Rab5b, Pola2, Cuedc2, Trim71, Tctn3, Sec23ip, Hipk1, Lrrfip1, Vamp2, Comt,
Rps19, Cnih4, Mllt10, Adh5, Acaa2, Ifi47, Anp32a, Prdm4, Wdr73, Cks2, Pinx1, Ankrd17, Mybbp1a, Trmo, Slc6a7, Fryl, Gtf2f1, Coro2a, Dlgap1, Nxt2, Cdc20b, Cmtm3, Lrrk2, Rpl38, Cdh23,
Ccr5, Mrps5, Ap3s2, Plagl1, Tmem258, Rbm46, Atr, Tia1, Gripap1, Cradd, Cxxc4, Man2b2, Ypel4, Fcrl5, Cap1, Foxq1, Bmf, Srgap2, Vars1, Atf1, Pear1, Fkbp14, Tmem138, Tmem126a, Ndufs3,
U2af1, Mtmr9, Ralgapb, Chi3l1, Rbfa, Best1, Bpifb4, Gm10715, Mapk8ip2, Ei24, Pds5a, Mical2, Mthfr, Kptn, Cnnm2, Nabp2, Atp6v1h, Trmt13, Slx4, Lmf1, Tgfb1, Pop4, Khsrp, Hdhd5, Zfp27,
Atp2c2, Top1, Ndufab1, Cul1, Dele1, Iffo1, Atp6v0e, Rmi1, Stat3, Cpsf2, Pcdhgb1, Commd1, Mthfd2l, Ap1m1, Pcgf2, Gtf2e1, Lrmda, Hikeshi, Marcks, Mast1, Opn1sw, Sik3, Psat1, Adamts6, Dgkz,
Bicdl1, Gtpbp4, Csta3, Ccdc59, Hook2, Muc1, Tubgcp6, Tamalin, Pdzd9, Cdc73, Litaf, Itpr2, Il21r, Trim12c, Lrig3, Anapc11, Rpl22, Map4k5, Kcnab2, Ilkap, Arl6, Pced1a, Arhgap27, Ptges2, Tyw2,
Paxip1, Dedd, Pdik1l, Mafb, Plec, Akap1, Trappc10, Sfmbt2, Bdp1, Cep295, Dhcr24, Lamtor3, Dglucy, 9130213A22Rik, Abitram, Mest, Ndufb8, Gm10190, Fnta, Rab15, Cebpd, Utp18, Nob1, Tanc2, Pigs,
Pik3ca, Auh, Cops7a, Myof, Ccdc80, Polr3d, Taf4, Hdlbp, Plscr1, Uchl3, Ufsp2, Sdc4, Rbks, Rcbtb2, Ppard, Scaf4, Calm3, Eif2b1, Usp42, Fech, Atf6, Gan, Tln1, Pex7, Rnf11,
Wipi1, Tfrc, Cd109, Slc35d2, Clvs2, Fam222a, Ndufa9, Cass4, Atn1, Rpia, Usp38, Pla2g5, Ppp1r21, Blzf1, Fam91a1, Top3a, Stx11, Mmadhc, Sh3glb1, Naip2, Plpp6, Nup37, Malt1, Fra10ac1, Stoml1,
Foxa3, Srp72, Parp6, Txndc12, Npepl1, Gm21974, Ruvbl1, Ccdc63, Stx18, Tcaf2, Grid2ip, Rffl, Eomes, Kctd5, Cenps, Yipf2, Zic4, Smap1, D1Pas1, Rad9b, Gpc3, Dnajc22, Pcdhac1, Tlcd3a, Rasef,
Rerg, Podn, Cant1, Mix23, Rgs14, Ipo4, Cnbp, Mtmr10, Chd1l, Alkbh3, Rab11fip2, Sdad1, Odf2, Ptpdc1, Gpr18, Il1b, E130116L18Rik, Adamts17, Prex2, Evx1, Rpl5, Bcar3, Hyal3, Itgb3bp, Trip4,
Vamp8, Prkcz, Hcfc1, Jcad, Srp19, Myo1c, Unc119, Alg8, Igf2bp3, Prdm15, Nrep, Birc2, Dctn6, Lad1, Rubcn, Klhdc4, Klhl2, Ago2, Cox6c, Tle2, Pfdn6, Dipk2a, Ubac2, Gsto1, Greb1,
P2ry6, St3gal6, D8Ertd738e, Mgll, Ociad1, Dscc1, Kbtbd4, Cep41, Grk2, Polr3c, Phrf1, Fzd3, Snx30, Sde2, Lrfn2, Pusl1, Naxd, Coil, Megf8, Tyw3, Dnajc27, Zfp385b, Wnt1, Hoxa1, Hal,
Plagl2, Prss38, Edn1, Whrn, Dusp13, Nusap1, Hmga1, H2bc22, Sesn1, Slc6a2, Sytl2, Ech1, Fam241b, Trim30a, Sntb1, Fgf9, Gramd2a, Rad51ap1, Clec4g, Eif4enif1, Rplp0, Leprot, Mthfsl, Aqp9, Ovca2,
Ubqln1, Pagr1b, Eif3i, Tmem256, Defb43, Mdh1b, Ankrd40, Gdpd1, Ndfip2, 1500011B03Rik, Lyrm2, Nipal2, Jmjd1c, Herpud1, Cyb5d2, Spata2, Nagpa, Zbtb22, Neurog3, Txlnb, Dyrk1b, Rabggta, Setx, Klhdc10, Psme3ip1,
Stag1, Ppp2r2d, Rpl7l1, Rad50, Dnph1, Cd63, Phax, Rgs20, Nav1, Gfm1, Il3ra, Triap1, Tbccd1, Pole, Efcab9, Rab11b, Prr14l, Lsg1, Tnfsf4, Amz1, Sec16b, Gse1, Sptan1, Naip5, Hps4,
Susd6, Gale, Dhx8, Hfe, Selenos, Alpk1, Lrrc45, Psmb7, Mrps18c, Nrde2, Isl2, Dhcr7, Ppcs, Scarf2, Cnbd2, Chek1, Utp3, Cx3cl1, Grm8, Ppp1r9a, Phf7, Klhl25, Nacc1, Rnf144a, Man2a2,
Abl2, Timeless, Fbxl9, Zwilch, Igsf6, Fam241a, Arhgef19, Kctd9, Oasl1, Ly9, Ctsa, Cnot8, Kcng2, Fam221a, Dnajc21, Psmb4, Frg1, Fbxo11, Gpr85, Pfdn4, Cstf3, Tbkbp1, Sstr2, Nemp2, Capn8,
Obi1, Polk, Unc5b, H2ac4, Cep170, Bloc1s2, Odr4, Zfp521, Dnaaf10, Agap1, Map3k11, Rnf182, Gm10719, Ift38, Gtf2h5, Cabin1, Ltf, Ribc2, Zfp386, Prepl, Endov, Ski, Ccdc162, Atp13a2, Arid5b,
Pofut1, Bcl2, Vmn1r213, Rrs1, Phf14, Etnk2, Rtn2, Abcc5, Pik3cg, Knl1, Snx14, Slc16a14, Cfh, Gm5447, Commd2, Bhlhe40, Fbxw27, Nudt16, Sord, Rtkn, Dusp28, Slbp, Dis3l, Ugp2, Aak1,
Fbxo8, Pigt, Ydjc, Gem, Copb1, Faxc, Zfp287, Eddm13, Mtus2, Rab11fip1, Cd24a, BC049762, Rimkla, Heca, Hsp90aa1, Zbtb46, St6galnac3, Mrpl45, Rrp15, Nupr1, Aamp, Irag2, Tnrc6c, Rpf1, Tnfaip3,
Zfp229, Pnpla6, Mib1, Mylip, Ddx39a, Mdp1, Ndufb2, Itgal, Serinc1, Irf8, Syncrip, Sorbs2, Unc50, Rgs10, Cr1l, Far1, Pogk, Rnf17, Atp6v1a, Xrcc6, Itsn2, Ndor1, Rlf, Lama1, Tmem80,
Fgg, Spin1, Iba57, Snx3, Prkcg, Grep1, Dip2b, Nsmce1, Tex19.1, Tex264, Eif2ak1, Itga6, Coq9, Ppp6c, Tns3, Arrdc2, Mnat1, Col15a1, Hmgn2, Pabir1, Pex26, Ddx60, Ints7, Map3k10, Rps28,
Odf2l, Ing5, Pak1, Prkar1a, Psmf1, Wapl, Lhx1, Nagk, Mpo, Bola3, Sgpp1, Erap1, Vcpkmt, Wfdc12, Mier1, Pou3f3, Pcbp1, Rab14, Tas1r1, Ggnbp1, Chkb, Sgms1, Ppp1r37, Kif21b, Acad11,
Slc30a5, Gys1, Mras, Wdr31, Ube4b, Tirap, Gtf2a1, Homer1, Ifngr2, Sec13, Atp13a3, Cyb561a3, Qki, Urod, Samsn1, Btg1, Bcor, Sertad2, Tmem198b, Tbck, Zfp143, Rnaseh1, Cep112, Thsd7a, Med12,
Ahcyl1, Nin, Cryz, Ca11, Cbll1, Stxbp6, Ptpn4, Usp12, Mterf1b, Tex13c2, Rab32, Atl1, Atg16l1, Inpp4b, Ampd3, Osbpl9, Gnpnat1, Errfi1, Ptp4a3, Vhl, Slirp, Cables2, Acp6, Cfap299, Lrrc3b,
Rbms2, Aldh16a1, Clcn4, Agpat3, Tgm1, Pde4dip, Tmem145, Sema5b, 2700049A03Rik, Cdpf1, Gpr35, Plekhf1, Cwf19l1, Slc25a42, Tjp2, Atp8b4, Islr2, Pnma2, Dmrtc2, Vipr1, Runx2, Phlda1, Rmdn1, Rexo5, Sypl1,
Uvssa, Mycbp2, Efna5, Ifit1bl1, Rps17, Npc1, Timm22, Wee2, St3gal3, Ptrhd1, Cuedc1, Fads6, Btg3, Ptch1, Ptov1, Inpp5f, Tut7, Sbf2, Prpf40a, Foxc2, Chp2, Usp14, Gm37388, Pdss1, Gstt2,
Timm8b, Kdelr2, Cry2, Fam124a, Nrxn1, Nipsnap2, Mbtps2, Cilk1, Mrpl17, Orc4, Taf5, Elovl4, Pex1, Usp24, Gabarap, Sdf4, Scp2, Fancd2, Pbrm1, Dpm1, Abtb2, Trim30b, Clec4a4, Rarb, Wnt7a,
Prkag1, Upf3a, Ptpn21, Rrbp1, Nup205, Erbb2, Sfta2, Tarm1, Naa50, Zfp91, Kcp, Ankrd24, Vill, Cdip1, Emp3, Septin1, Ing3, Ssbp2, Cd1d1, Adamts14, Kdm3a, Rara, Ccn1, Zfp580, Odad4,
Pi4kb, Fam184a, Hsf5, Rangap1, Tpr, Trmu, Zfp606, Cd44, Ark2n, Borcs7, Wdr77, Gnb1l, Klhl35, Slc25a16, Plin2, Cep57l1, Basp1, Tbx1, Cartpt, Ppp1r26, Incenp, Tpgs2, Scn2a, Rasd2, Rhobtb1,
Madcam1, Defb30, Hspe1, Cenpb, Thumpd2, Mrps35, Ppp2r3c, Ubxn11, Zfp771, Pcid2, Rplp2, C1rb, Gm10644, Rab4a, Pik3ap1, Pcdhgb5, Elp6, Nadk, Klhdc9, Cacybp, Zfp456, Ftsj1, Slamf9, Tada3, Eif4g1,
Slc52a3, Ap1g1, Slfn2, 4930447C04Rik, Top2b, Pf4, 4933427D14Rik, Tmem70, Rab27a, Uqcc6, Amotl2, Gm9958, Etv4, Lrrc8a, Fam234a, Msh3, Tcstv6a, Tdrkh, Ube2d1, Elp2, Slc9a4, Taf15, Msl3l2, Rnf123, Spns2,
Msmo1, Bbs5, Cnppd1, Galnt11, Ints4, Ptger4, Alms1, Bcas2, Zbtb34, Ephb1, Fcho2, Uap1, Ifi44, Unc45a, Rbm4, Hs1bp3, Bcl2a1d, Jarid2, Mycn, M1ap, Yif1b, Fgf18, Pomt2, Hoxa3, Wbp2,
Rnf185, Zgrf1, Cct4, Gcnt2, Fam236e, Spc24, C2cd5, Cbln3, Mnmip1, Pex5, B9d2, Eif5a2, Dmap1, Sema3d, Alg1, Nubp1, Cbx2, Xpo1, Coro1b, Zfp952, Rnf187, Tpst1, Hemk2, Creld1, Rnf113a2,
Cdnf, Ift81, Or10aa1, Trim34a, Dennd6b, Mien1, Dpep3, Pllp, Nanos1, Smc1b, Zmat3, Pprc1, Eif4a2, Ms4a7, H2ac23, Ifi35, Hmox2, Dnaja3, Sun2, Ncmap, Nr4a3, Bbs9, Ube2q1, Pcdhgc3, Ep400,
Cdca3, Ppih, Inhca, Ppil3, Chuk, Syn1, Ankmy1, Med20, Pdcd4, Spon1, Map7, Scamp1, Nup42, Lysmd3, Cnpy3, Chp1, Uspl1, Agtpbp1, Pdf, Clba1, Aars2, Ctnnb1, Zbtb1, Dxo, Cmss1,
Znhit3, Mrpl48, Snx16, Adhfe1, Gm10384, Gm42791, Prdm2, Gfap, Dars2, Zfp26, Hlcs, Mrpl35, Pitpnb, Rps6, Rnf5, Zfp422, Zc3hav1, Pfn4, Fgf15, Tecpr1, Gapdh, Camk1, Hdac10, Ncdn, Vps13d,
Etfa, Bcl6b, Spmap2, Arsg, Atxn1l, Rac1, Clec2d, Osbpl10, Rarg, Lyst, Omd, Srd5a1, Atg7, Eif6, Gm42878, Pigq, Nrip3, Lias, Wdfy2, Adora2a, Rala, Dcph1, Epb41l5, Polr3gl, Mrpl30,
Mcph1, Esco1, Adsl, Ccdc146, Vcf2, Tmcc3, Polr3h, B3glct, Lsm10, Dhrs9, Anapc7, Zfp516, Gfi1b, Spop, Kif16b, Adamtsl5, Srsf9, Etfb, Fbh1, Srebf1, Blcap, Taf5l, Dpysl2, Neurl4, Zpbp2,
Ccdc163, Cyp2w1, Smyd3, Terb2, Atp6v0b, Med13, Cd248, Kctd10, Coq8a, Gm5111, Nek1, Smim11, Marchf2, Cyth3, Trim59, Mta2, Psmc3, Lrrc8c, Tlx3, Misp3, Fkbp5, Aga, Mcrip1, Fgfr3, Pdxk,
Sfi1, Mettl1, Med18, Trpm5, Wdr24, Meioc, Gm43552, Tepsin, Galnt6, Zmym2, Tex2, Gnal, Ace3, Suclg1, Secisbp2, Trim17, Dusp22, Zfp992, Tdh, Myh10, Pdzrn3, Fkbp1a, Wdr26, Mesd, Fam98c,
Emc10, Usp5, Ints14, Magt1, Clptm1l, Clpb, Rnd1, Mipep, Mccc1, Nme7, Gpr155, Nmd3, Poldip3, Ogfod2, Lrfn4, Shank3, Mterf4, Rabgap1l, Bcl3, Spred1, Ncf1, Uaca, Hectd3, Anapc15, Dmrt2,
Mllt1, Phospho1, Llph, Dpp9, Adprs, Mrpl44, Nkx6-1, Bloc1s6, Nhlrc2, Slc6a4, Uba5, Gkap1, Larp4, Cox10, Ptpn18, Nfic, Zic1, Gm6899, Atp5mc1, Hsd17b14, Rtn4ip1, Pld2, Rbm45, Gm7008, Traip,
Serpinb6b, Cnn3, Usp13, Neu3, H3-3a, Tmem65, Gm9925, Slf2, Slc25a38, Rnf7l, Dhx38, Zmym1, Rgs9, Ephx4, Zc3h6, Dcbld2, Arl6ip4, Dpp8, Impdh2, Cracd, Glod4, Pelp1, Per2, Zmat2, Ca5a,
Lingo1, Dtwd1, Chac2, Vps9d1, Shank1, Ncor2, Slc25a21, Nop9, Eif3j1, Cox8c, Scfd1, Abr, Dnajc8, Cstf2t, Dll3, Med14, Pbx1, Cycs, Sart3, Mia3, Ssu72, Slc30a7, Fanca, Fzr1, Itfg1
